Organism: Schizosaccharomyces pombe
Source: PomBase single-locus phenotype annotations

Genes whose perturbation gives this phenotype (1):
- bir1 (survivin Bir1): cut17-275 (amino_acid_mutation, Not assayed or wild type, microscopy) PMID:11554922

Further genes annotated to more specific terms (28):
- chp1 (heterochromatin (HP1) family chromodomain protein Chp1)
- ubc4 (ubiquitin-conjugating enzyme Ubc4)
- alp14 (microtubule polymerase alp14)
- spc7 (outer kinetochore KNL network protein, KNL-1 family member, blinkin, Spc7)
- cid12 (poly(A) polymerase Cid12)
- top3 (DNA topoisomerase III)
- alp21 (tubulin-specific chaperone cofactor E)
- cbp1 (ARS-binding protein Cbp1)
- mal2 (kinetochore protein mal2)
- ark1 (aurora kinase)
- cut2 (securin cut2)
- cut14 (condensin complex SMC subunit Smc2)
- cnd2 (condensin complex non-SMC subunit Cnd2)
- cut1 (separase)
- cdc2 (cyclin-dependent protein kinase Cdk1/Cdc2)
- cbf11 (DNA-binding transcription factor, CBF1/Su(H)/LAG-1 family Cbf11)
- taz1 (telomere length regulator)
- cut3 (condensin complex SMC subunit Smc4)
- ccq1 (shelterin complex HEAT repeat subunit Ccq1)
- cut15 (karyopherin alpha Cut15)
- top2 (DNA topoisomerase II)
- mcl1 (DNA polymerase alpha accessory factor Mcl1)
- nrm1 (protein nrm1)
- fta2 (CENP-P family protein Fta2)
- sos7 (protein sos7)
- yox1 (MBF complex corepressor Yox1)
- dma1 (mitotic spindle checkpoint ubiquitin ligase Dma1)
- res2 (MBF transcription factor complex subunit Res2)

Phenotype: incomplete mitotic sister chromatid segregation
A cellular process phenotype in which mitotic sister chromatid segregation stops before completing separation of chromosomes; some, but not all, DNA may be moved towards the ends of an elongated mitotic spindle.
Identifier: FYPO:0003757
Parent terms: is a abnormal mitotic sister chromatid segregation
Child terms with annotated genes: incomplete, unequal mitotic sister chromatid segregation (9); mitotic spindle elongation without chromosome separation (15); incomplete mitotic sister chromatid segregation, with chromatin bridge (10); incomplete mitotic sister chromatid segregation, with phi-shaped DNA mass (2)
